Organism: Danio rerio
Source: Gene Ontology annotations
Aspect: biological process
Evidence codes: IEA electronic annotation

Genes annotated directly (1):
- chrm3a (cholinergic receptor, muscarinic 3a): involved in, IEA

GO term: saliva secretion
The regulated release of saliva from the salivary glands. In man, the saliva is a turbid and slightly viscous fluid, generally of an alkaline reaction, and is secreted by the parotid, submaxillary, and sublingual glands. In the mouth the saliva is mixed with the secretion from the buccal glands. In man and many animals, saliva is an important digestive fluid on account of the presence of the peculiar enzyme, ptyalin.
Identifier: GO:0046541
Synonyms: salivation
Parent terms: is a body fluid secretion; is a digestive system process; is a secretion by tissue
